Organism: Homo sapiens
Source: Enrichr library ARCHS4 TFs Coexp
Set type: genes whose expression correlates most with the named gene across public RNA-seq samples
Resource: http://amp.pharm.mssm.edu/archs4

Genes (299):
GLO1, HSP90B1, R3HCC1L, CENPU, SALL4, IDH1, CCT6A, USP44, PHC1, RSL1D1, CT83, SLC38A1, IPO5, CCT2, XPOT, IARS1, PRKDC, BCAT1, PMAIP1, MTHFD2, GINS1, ZNF239, NEMP1, PUS7, NASP,
HDAC2, UBA2, NPM1, MRPL3, TARS1, CDC6, HNRNPA2B1, DDX21, VN1R7P, MKI67, CHML, MAD2L1, RIF1, CCT4, TPX2, BUB3, CSE1L, POLR3G, API5, MSH2, NCAPG2, ASPM, DESI2, ZNF721, GMPS,
MCM7, CTB-2L9.1, URB2, ETNK1, ASNS, CXADR, RFWD3, PARP1, DCP2, AGPAT5, GTPBP4, SEPHS1, CBX5, RP11-726G23.12, CCNC, PSMD12, SERBP1, NUP54, KIF20B, MCM4, SF3A3, NUP43, HEATR1, PARPBP, XPO5,
CENPO, CDC123, TRIM71, CCT3, HNRNPC, MASTL, RCC2, ZFP42, RARS1, BUB1B, HNRNPU, CDCA7L, SNRNP40, BRIX1, NONO, MELK, KIF11, BLM, SRSF1, SMARCC1, SMARCAD1, FAM86JP, AASS, TARDBP, CIP2A,
HNRNPH1, CEBPG, RBBP8, MRPS6P2, L1TD1, WDR36, SKA3, KIF15, RAN, G2E3, LARS1, XRCC6, TMPO, GPR22, TERF1, EXO1, ZNF286A, RAD54B, QSER1, CDC25A, CCT5, TCERG1, TXLNG, ILF2, HSP90AB1,
LMNB1, G3BP1, BZW1, LARP4, BRCA2, SYNCRIP, SIKE1, YARS1, E2F7, SLC39A10, WDR43, PRPF40A, NAA25, CTPS1, HMMR, ZNF518B, DLGAP5, TAF1B, TNPO1, SMC1A, HSPA9, CDK1, CSNK2A1, POLR2D, DEK,
MORF4L1, RIMKLB, FOXN2, ZNF711, METAP2, XRCC5, STK26, RP1-138B7.4, NUP155, CENPE, IGF2BP1, KPNB1, CCNG1, KIF14, HELLS, DEPDC1, EIF1AX, CENPQ, CEBPZ, AP1AR, AEBP2, CCT7, CAPRIN1, EIF2S1, NUDT21,
DEPDC1B, ADH5, SSRP1, RNGTT, H2BC16P, CDC7, SPDL1, HSPD1, IGF2BP3, HAUS6, MGME1, NAA50, RBM12, SAE1, ATIC, DKC1, KNTC1, MSH6, EIF4E, WDHD1, XPO1, CCDC138, NAA15, SMC4, RFC4,
HMGB3, SMARCA5, NDC1, PSAT1, PDCD11, DCAF13, TTK, SPAG5, PTGES3, SRPK1, IPO7, DHX9, SRSF3, NUP107, LIX1, TIMELESS, SUPT16H, HNRNPR, RPL17P40, YES1, ENO1, SSB, RRP1B, BUB1, CNBP,
KIF4A, DDX18, CDCA2, ZWINT, PPAT, TASOR, NAE1, PPP1CC, ORC1, RRM1, POLA1, RB1, H2AZ1, FERRY3, NOLC1, CRIPTO, RP11-641C17.4, NARS1, CBX3, MCM3, TIMCC, TSR1, ECT2, KIF23, SF3B3,
SRSF10, NUP205, PLS3, SMC3, RUVBL1, KLHL15, HSPA8, CCT8, SET, DLAT, DHFR, CHEK1, NCAPG, SRP9, DTL, NUCKS1, LDHB, ETF1, AHCY, MAK16, PRMT5, FANCI, WDR75, GART, PSIP1,
CPSF3, HNRNPF, RBMX, PAICS, PRDX3, CKAP5, DHX15, SLC16A1, ARHGAP11A, TMX1, TCEA1, MCMBP, INTS13, ABCE1, EPRS1, HNRNPA1, ANAPC1, TCP1, TMEM167A, SINHCAF, EIF3E, FUBP1, GABRR2, MCM10

Set: ZNF146 human tf ARCHS4 coexpression
